Organism: Homo sapiens
Source: RegNetwork

Targets (4):
- CREBBP (CREB binding lysine acetyltransferase)
- HOXD9 (homeobox D9)
- PBX1 (PBX homeobox 1)
- GMNN (geminin DNA replication inhibitor)

Regulator: HOXD10 (homeobox D10)
